Organism: Rattus norvegicus
Source: Gene Ontology annotations
Aspect: biological process
Evidence codes: ISO sequence orthology

Genes annotated directly (1):
- Dync1i1 (dynein cytoplasmic 1 intermediate chain 1): involved in, ISO

Further genes annotated to more specific terms (3):
- Kpna2l1 (karyopherin subunit alpha 2 like 1)
- Kpna6 (karyopherin subunit alpha 6)
- Kpna2 (karyopherin subunit alpha 2)

GO term: intracellular transport of virus
The directed movement of a virus, or part of a virus, within the host cell.
Identifier: GO:0075733
Synonyms: egress of virus within host cell; intracellular transport of viral material; movement of virus within host cell; viral genome transport in host cell
Parent terms: is a biological process involved in symbiotic interaction; is a transport of virus; part of viral life cycle
Child terms with annotated genes: viral penetration into host nucleus (3)
